Structure: eyelet photoreceptor cell
Species: Drosophila melanogaster
Database: Alliance of Genome Resources curated wild-type expression
Description: Cholinergic, rhabdomeric photoreceptor cell of the eyelet (Yasuyama and Meinertzhagen, 1999). It expresses Rh6 and is green light-sensitive (Jean-Guillaume and Kumar, 2022). It develops from an Rh5 photoreceptor of the larval Bolwig organ, which changes its Rhodopsin expression during pupal development (Jean-Guillaume and Kumar, 2022). Its functions in the entrainment of the circadian clock (Helfrich-Forster et al., 2002). Its axon terminates in the accessory medulla (Helfrich-Forster et al., 2007). There are four of these cells per eyelet (Jean-Guillaume and Kumar, 2022).
Identifier: FBbt:00005740
Synonyms: H-B eyelet photoreceptor; HBeyelet
Parent terms: is a sensory organ cell; is a rhabdomeric photoreceptor cell; is a accessory medulla neuron; is a adult cholinergic neuron; is a adult sensory neuron; is a adult PNS neuron

Genes expressed here (11):
- ChAT (Choline acetyltransferase): (adult stage, immunohistochemistry) PMID:10441750
- chp (chaoptin): (adult stage, immunohistochemistry) PMID:11880353
- HisCl1 (Histamine-gated chloride channel subunit 1): (adult stage, in situ reporter) PMID:30651542
- mir-210 (mir-210 stem loop): (adult stage, in situ reporter) PMID:30011269
- norpA (no receptor potential A): (adult stage, immunohistochemistry) PMID:11880353
- per (period): (adult stage, immunohistochemistry) PMID:31687836; (adult stage, immunohistochemistry) PMID:10842219; 1 more
- Rh5 (Rhodopsin 5): (adult stage, in situ reporter) PMID:11880353
- Rh6 (Rhodopsin 6): (adult stage, in situ reporter) PMID:30315165; (adult stage, in situ reporter) PMID:11880353; 3 more
- Rh7 (Rhodopsin 7): (adult stage, in situ reporter) PMID:28840790
- ro (rough): (adult stage, in situ reporter) PMID:11880353
- salm (spalt major): (adult stage, immunohistochemistry) PMID:18594514
